amlexanox
Homo sapiens, DrugCentral

Targets (7):
- GPR35 (G protein-coupled receptor 35): pEC50 5.4; gpcr
- IKBKE (inhibitor of nuclear factor kappa B kinase subunit epsilon): inhibitor; pIC50 6; kinase
- PDE4A (phosphodiesterase 4A): inhibitor; mechanism of action; enzyme
- PDE4B (phosphodiesterase 4B): inhibitor; mechanism of action; enzyme
- PDE4C (phosphodiesterase 4C): inhibitor; mechanism of action; enzyme
- PDE4D (phosphodiesterase 4D): inhibitor; mechanism of action; enzyme
- TBK1 (TANK binding kinase 1): inhibitor; pIC50 6; kinase
